# camptodactyly-arthropathy-coxa vara-pericarditis syndrome

Organism: Mus musculus
Source: Alliance of Genome Resources disease annotations
Evidence codes: IEA electronic annotation

A syndrome that is characterized by congenital or early-onset camptodactyly, noninflammatory arthropathy with synovial hyperplasia and in some patients progressive coxa vara deformity, and/or noninflammatory pericardial or pleural effusion that has material basis in autosomal recessive inheritance of homozygous mutation in the proteoglycan 4 gene (PRG4) on chromosome 1q31.

Associated genes (1):
- Prg4 (proteoglycan 4 (megakaryocyte stimulating factor, articular superficial zone protein)): implicated via orthology, IEA based on PRG4 (Hsa)

Identifier: DOID:0090127
Synonyms: arthropathy camptodactyly syndrome; CACP; CACP syndrome; camptodactyly arthropathy pericarditis syndrome; CAP syndrome; congenital familial hypertrophic synovitis
Parent terms: is a autosomal recessive disease; is a neurogenic arthropathy; is a syndrome; is a synovitis; is a Congenital Hand Deformities; is a Coxa Vara
